Relations of Homo sapiens PAPPA in curated interaction databases, through Pathway Commons

PAPPA interacts with ACP3 (HPRD) [PMID 15174051]; ANP32A (BioGRID) [PMID 26344197]; ANP32E (BioGRID) [PMID 26344197]; APOA1 (HPRD) [PMID 15174051]; APOL1 (HPRD) [PMID 15174051]; ATF2 (BIND) [PMID 15546613]; ATF7IP (BIND/IntAct/HPRD) [PMID 15231748]; BAZ1B (HPRD) [PMID 15174051]; C3 (HPRD) [PMID 6203109, 15174051]; CREBBP (BioGRID) [PMID 32238831]; CTR9 (HPRD) [PMID 15174051]; E2F1 (BIND) [PMID 11799067]; E2F4 (BIND) [PMID 11799067, 15525513, 15782160]; ELAVL1 (BioGRID) [PMID 19322201]; FN1 (HPRD) [PMID 15174051]; H2AX (BioGRID) [PMID 16522924]; IGFBP4 (HPRD) [PMID 9751498]; IGHG1 (IntAct/HPRD) [PMID 15174051]; IGHM (IntAct/HPRD) [PMID 15174051]; IGKC (HPRD) [PMID 15174051]; JUN (BIND) [PMID 15546613]; KRT1 (HPRD) [PMID 15174051]; KRT9 (HPRD) [PMID 15174051]; MECP2 (BIND) [PMID 14633992]; NCOR1 (BIND) [PMID 15729358].
PAPPA interacts with NCOR2 (BIND) [PMID 15729358]; OR5H6 (HPRD) [PMID 15174051]; PIAS2 (BIND) [PMID 15580267]; PLEC (IntAct/BioGRID) [PMID 30021884]; PLG (BioGRID/HPRD) [PMID 7586586]; POLR2A (BIND) [PMID 15899964]; PRG2 (IntAct/BioGRID/HPRD) [PMID 7685339, 10913121, 12421832]; RBL2 (BIND) [PMID 15525513]; RUNX1 (HPRD) [PMID 15174051]; SKIL (BIND/IntAct/BioGRID/HPRD) [PMID 15231748]; SMAD2 (BIND/IntAct/BioGRID/HPRD) [PMID 15231748]; SMAD3 (BIND/IntAct/BioGRID/HPRD) [PMID 15231748]; SMAD9 (BIND/IntAct/BioGRID/HPRD) [PMID 15231748]; STC1 (IntAct) [PMID 26195635]; TAF1 (BIND) [PMID 15899964]; TIAM1 (HPRD) [PMID 15174051]; TNNI3 (HPRD) [PMID 12626203]; VIRMA (BioGRID) [PMID 29507755].
PAPPA is in a complex with PRG2 (CORUM) [PMID 7539791].